GO term: UGA codon-amino acid adaptor activity
Species: Nakaseomyces glabratus CBS 138
Database: Gene Ontology annotations
Description: A triplet codon-amino acid adaptor activity that recognizes a UGA codon.
Identifier: GO:0033415
Synonyms: TGA codon-amino acid adaptor activity
Parent terms: is a triplet codon-amino acid adaptor activity
Aspect: molecular function
Evidence codes: ISM sequence model; ISO sequence orthology

Genes annotated directly (1):
- tW(UCA)1mt: enables, ISM PMID:9023104; ISO PMID:12527359
